malignant astrocytoma
Danio rerio, Alliance of Genome Resources disease annotations

A malignant glioma that is has material basis in astrocyte cells, a type of star-shaped glial cell, located in the brain and spinal cord.

Identifier: DOID:3069
Synonyms: astrocytic glioma; astrocytic gliomas; astrocytic tumor; astrocytoma; astrocytoma, no ICD-O subtype; astrocytomas
Parent terms: is a high grade glioma; is a cerebrum cancer
Child terms with annotated genes: melanoma and neural system tumor syndrome (1); glioblastoma (95); anaplastic astrocytoma (1); childhood astrocytic tumor (1); pilocytic astrocytoma (1); fibrillary astrocytoma (1); astroblastoma (73)
Evidence codes: IEA electronic annotation

Associated genes (42):
- cadm2a (cell adhesion molecule 2a): implicated via orthology, IEA based on CADM2 (Hsa)
- anxa1c (annexin A1c): marker via orthology, IEA based on ANXA1 (Hsa)
- nf1a (neurofibromin 1a): marker via orthology, IEA based on NF1 (Hsa)
- il16 (interleukin 16): marker via orthology, IEA based on IL16 (Hsa)
- kras (KRas proto-oncogene, GTPase): implicated via orthology, IEA based on KRAS (Hsa)
- adgrb1a (adhesion G protein-coupled receptor B1a): marker via orthology, IEA based on ADGRB1 (Hsa)
- gstp1.2 (glutathione S-transferase pi 1.2): implicated via orthology, IEA based on GSTP1 (Hsa)
- tubb2 (tubulin, beta 2A class IIa): implicated via orthology, IEA based on TUB2 (Sce)
- tubb2b (tubulin, beta 2b): implicated via orthology, IEA based on TUB2 (Sce)
- tubb5 (tubulin, beta 5): implicated via orthology, IEA based on TUB2 (Sce)
- zgc:65894 (zgc:65894): implicated via orthology, IEA based on TUB2 (Sce)
- brd7 (bromodomain containing 7): marker via orthology, IEA based on BRD7 (Hsa)
- mre11a (MRE11 homolog A, double strand break repair nuclease): marker via orthology, IEA based on MRE11 (Hsa)
- pcmt1 (protein-L-isoaspartate (D-aspartate) O-methyltransferase): marker via orthology, IEA based on PCMT1 (Hsa)
- camk2g2 (calcium/calmodulin dependent protein kinase II gamma 2): marker via orthology, IEA based on CAMK2G (Hsa)
- akt2 (AKT serine/threonine kinase 2): marker via orthology, IEA based on AKT2 (Hsa)
- tubb4bl (tubulin, beta 4B class IVb-like): implicated via orthology, IEA based on TUB2 (Sce)
- slc7a5 (solute carrier family 7 member 5): marker via orthology, IEA based on SLC7A5 (Hsa)
- akt3b (AKT serine/threonine kinase 3b): marker via orthology, IEA based on AKT3 (Hsa)
- tubb4bb (tubulin, beta 4B class IVbb): implicated via orthology, IEA based on TUB2 (Sce)
- nf1b (neurofibromin 1b): marker via orthology, IEA based on NF1 (Hsa)
- gstm.1 (glutathione S-transferase mu, tandem duplicate 1): implicated via orthology, IEA based on GSTM1 (Hsa)
- fubp1 (far upstream element binding protein 1): marker via orthology, IEA based on FUBP1 (Hsa)
- nedd8 (NEDD8 ubiquitin like modifier): marker via orthology, IEA based on NEDD8 (Hsa)
- braf (B-Raf proto-oncogene, serine/threonine kinase): implicated via orthology, IEA based on BRAF (Hsa)
- atrx (ATRX chromatin remodeler): marker via orthology, IEA based on ATRX (Hsa)
- hrasb (HRas proto-oncogene, GTPase b): implicated via orthology, IEA based on Hras (Mmu)
- gstp1.1 (glutathione S-transferase pi 1.1): implicated via orthology, IEA based on GSTP1 (Hsa)
- anxa1a (annexin A1a): marker via orthology, IEA based on ANXA1 (Hsa)
- akt1 (AKT serine/threonine kinase 1): marker via orthology, IEA based on AKT1 (Hsa)
- adgrb1b (adhesion G protein-coupled receptor B1b): marker via orthology, IEA based on ADGRB1 (Hsa)
- camk2g1 (calcium/calmodulin dependent protein kinase II gamma 1): marker via orthology, IEA based on CAMK2G (Hsa)
- hrasa (HRas proto-oncogene, GTPase a): implicated via orthology, IEA based on Hras (Mmu)
- gstm.2 (glutathione S-transferase mu tandem duplicate 2): implicated via orthology, IEA based on GSTM1 (Hsa)
- akt3a (AKT serine/threonine kinase 3a): marker via orthology, IEA based on AKT3 (Hsa)
- nedd8l (NEDD8 ubiquitin like modifier, like): marker via orthology, IEA based on NEDD8 (Hsa)
- anxa1b (annexin A1b): marker via orthology, IEA based on ANXA1 (Hsa)
- cadm2b (cell adhesion molecule 2b): implicated via orthology, IEA based on CADM2 (Hsa)
- ccnd1 (cyclin D1): marker via orthology, IEA based on CCND1 (Hsa)
- tubb4ba (tubulin, beta 4B class IVba): implicated via orthology, IEA based on TUB2 (Sce)
- anxa1d (annexin A1d): marker via orthology, IEA based on ANXA1 (Hsa)
- dok2 (docking protein 2): marker via orthology, IEA based on DOK2 (Hsa)

Further genes annotated to more specific terms (148):
- actr3 (actin related protein 3)
- adgrl4 (adhesion G protein-coupled receptor L4)
- alk (ALK receptor tyrosine kinase)
- alkal1 (ALK and LTK ligand 1)
- alkal2a (ALK and LTK ligand 2a)
- alkal2b (ALK and LTK ligand 2b)
- alox5ap (arachidonate 5-lipoxygenase activating protein)
- apc (APC regulator of WNT signaling pathway)
- arid1aa (AT-rich interaction domain 1Aa)
- arid1ab (AT-rich interaction domain 1Ab)
- arid1b (AT-rich interaction domain 1B)
- arrb2a (arrestin, beta 2a)
- arrb2b (arrestin, beta 2b)
- aspm (assembly factor for spindle microtubules)
- bag3 (BAG cochaperone 3)
- becn1 (beclin 1, autophagy related)
- brca2 (BRCA2 DNA repair associated)
- cbx6a (chromobox 6a)
- cbx6b (chromobox 6b)
- cbx7a (chromobox 7a)
- cbx7b (chromobox 7b)
- cbx8a (chromobox 8a)
- cbx8b (chromobox 8b)
- cdk4 (cyclin dependent kinase 4)
- cdk6 (cyclin dependent kinase 6)
- cdkn2 (cyclin dependent kinase inhibitor 2)
- chaf1a (chromatin assembly factor 1, subunit A (p150))
- chaf1b (chromatin assembly factor 1, subunit B)
- cpe (carboxypeptidase E)
- cpeb1a (cytoplasmic polyadenylation element binding protein 1a)
- cpeb1b (cytoplasmic polyadenylation element binding protein 1b)
- ctnnb1 (catenin beta 1)
- ctnnb2 (catenin, beta 2)
- ctsba (cathepsin Ba)
- ctsbb (cathepsin Bb)
- ctsh (cathepsin H)
- ddx3xa (DEAD-box helicase 3 X-linked a)
- ddx3xb (DEAD-box helicase 3 X-linked b)
- dre-mir-139 (microRNA 139)
- e2f1 (E2F transcription factor 1)
- eef2a.1 (eukaryotic translation elongation factor 2a, tandem duplicate 1)
- eef2a.2 (eukaryotic translation elongation factor 2a, tandem duplicate 2)
- eef2b (eukaryotic translation elongation factor 2b)
- eef2l2 (eukaryotic translation elongation factor 2, like 2)
- egf (epidermal growth factor)
- elp1 (elongator acetyltransferase complex subunit 1)
- enpp1 (ectonucleotide pyrophosphatase/phosphodiesterase 1)
- ezh2 (enhancer of zeste 2 polycomb repressive complex 2 subunit)
- fabp7a (fatty acid binding protein 7, brain, a)
- fabp7b (fatty acid binding protein 7, brain, b)
- fas (Fas cell surface death receptor)
- fxn (frataxin)
- gas7a (growth arrest specific 7a)
- gpr161a (G protein-coupled receptor 161a)
- gpr161b (G protein-coupled receptor 161b)
- gstt1a (glutathione S-transferase theta 1a)
- gstt1b (glutathione S-transferase theta 1b)
- heatr1 (HEAT repeat containing 1)
- hif1aa (hypoxia inducible factor 1 subunit alpha a)
- hif1ab (hypoxia inducible factor 1 subunit alpha b)
- idh1 (isocitrate dehydrogenase (NADP(+)) 1)
- ifng1 (interferon gamma 1)
- ifng1r (interferon gamma related)
- ifnphi3 (interferon phi 3)
- igf1ra (insulin like growth factor 1a receptor)
- igf1rb (insulin like growth factor 1b receptor)
- kcnc2 (potassium voltage-gated channel subfamily C member 2)
- kdm4b (lysine demethylase 4B)
- kdm4c (lysine demethylase 4C)
- kdr (kinase insert domain receptor (a type III receptor tyrosine kinase))
- kif1b (kinesin family member 1B)
- l1cama (L1 cell adhesion molecule, paralog a)
- l1camb (L1 cell adhesion molecule, paralog b)
- lin28b (lin-28 RNA binding posttranscriptional regulator B)
- llgl1 (LLGL scribble cell polarity complex component 1)
- llgl2 (LLGL scribble cell polarity complex component 2)
- lrrc32 (leucine rich repeat containing 32)
- ltk (leukocyte receptor tyrosine kinase)
- lztr1 (leucine zipper like post translational regulator 1)
- map1lc3a (microtubule-associated protein 1 light chain 3 alpha)
- map2k2a (mitogen-activated protein kinase kinase 2a)
- map2k2b (mitogen-activated protein kinase kinase 2b)
- mapk1 (mitogen-activated protein kinase 1)
- mdm2 (MDM2 proto-oncogene)
- mgmt (O-6-methylguanine-DNA methyltransferase)
- mmp2 (matrix metallopeptidase 2)
- mmp9 (matrix metallopeptidase 9)
- mtfp1 (mitochondrial fission process 1)
- mtr (5-methyltetrahydrofolate-homocysteine methyltransferase)
- mycn (MYCN proto-oncogene, bHLH transcription factor)
- ncam1a (neural cell adhesion molecule 1a)
- ncam1b (neural cell adhesion molecule 1b)
- ndr1 (nodal-related 1)
- ndr2 (nodal-related 2)
- ndrg4 (NDRG family member 4)
- nfkbiaa (nuclear factor of kappa light polypeptide gene enhancer in B-cells inhibitor, alpha a)
- nfkbiab (nuclear factor of kappa light polypeptide gene enhancer in B-cells inhibitor, alpha b)
- nkain2 (sodium/potassium transporting ATPase interacting 2)
- nme2b.1 (NME/NM23 nucleoside diphosphate kinase 2b, tandem duplicate 1)
- nras (NRAS proto-oncogene, GTPase)
- nsd1a (nuclear receptor binding SET domain protein 1a)
- nsd1b (nuclear receptor binding SET domain protein 1b)
- ntrk1 (neurotrophic tyrosine kinase, receptor, type 1)
- pdgfba (platelet derived growth factor subunit Ba)
- pdgfbb (platelet derived growth factor subunit Bb)
- pdgfra (platelet-derived growth factor receptor, alpha polypeptide)
- pdgfrb (platelet-derived growth factor receptor, beta polypeptide)
- pecam1a (platelet and endothelial cell adhesion molecule 1a)
- pecam1b (platelet and endothelial cell adhesion molecule 1b)
- pgfa (placental growth factor a)
- pgfb (placental growth factor b)
- phox2ba (paired like homeobox 2Ba)
- phox2bb (paired like homeobox 2Bb)
- pik3cb (phosphatidylinositol-4,5-bisphosphate 3-kinase, catalytic subunit beta)
- pik3cd (phosphatidylinositol-4,5-bisphosphate 3-kinase, catalytic subunit delta)
- pik3r1 (phosphoinositide-3-kinase, regulatory subunit 1 (alpha))
- ptch1 (patched 1)
- ptch2 (patched 2)
- ptgs1 (prostaglandin-endoperoxide synthase 1)
- ptgs2a (prostaglandin-endoperoxide synthase 2a)
- ptgs2b (prostaglandin-endoperoxide synthase 2b)
- ptn (pleiotrophin)
- ptprb (protein tyrosine phosphatase receptor type b)
- ptprbl (protein tyrosine phosphatase receptor type B, like)
- rb1 (retinoblastoma 1)
- rpl35a (ribosomal protein L35a)
- rpl5a (ribosomal protein L5a)
- rpl5b (ribosomal protein L5b)
- rtel1 (regulator of telomere elongation helicase 1)
- serpinf1 (serpin peptidase inhibitor, clade F (alpha-2 antiplasmin, pigment epithelium derived factor), member 1)
- serping1 (serpin peptidase inhibitor, clade G (C1 inhibitor), member 1)
- si:ch211-226m16.2 (si:ch211-226m16.2)
- smo (smoothened, frizzled class receptor)
- sncga (synuclein, gamma a)
- sncgb (synuclein, gamma b (breast cancer-specific protein 1))
- snrpe (small nuclear ribonucleoprotein polypeptide E)
- spaw (southpaw)
- stat3 (signal transducer and activator of transcription 3 (acute-phase response factor))
- stat5a (signal transducer and activator of transcription 5a)
- stat5b (signal transducer and activator of transcription 5b)
- sufu (suppressor of fused homolog (Drosophila))
- tnca (tenascin Ca)
- tncb (tenascin Cb)
- tp53 (tumor protein p53)
- tp73 (tumor protein p73)
- tsc2 (TSC complex subunit 2)
- usp22 (ubiquitin specific peptidase 22)
- xrcc1 (X-ray repair complementing 1)
